# ossification involved in bone maturation

Organism: Macaca mulatta
Source: Gene Ontology annotations
Aspect: biological process
Evidence codes: IEA electronic annotation

The formation of bone or of a bony substance, or the conversion of fibrous tissue or of cartilage into bone, involved in the progression of the skeleton from its formation to its mature state.

Genes annotated directly: involved in, IEA (5):
- ADAMTS12 (ADAM metallopeptidase with thrombospondin type 1 motif 12)
- PLXNB1 (plexin B1)
- RHOA (ras homolog family member A)
- RYR1 (ryanodine receptor 1)
- SEMA4D (semaphorin 4D)

Further genes annotated to more specific terms (3):
- PHOSPHO1 (phosphoethanolamine/phosphocholine phosphatase 1)
- CCDC154 (coiled-coil domain containing 154)
- IGF1 (insulin like growth factor 1)

Identifier: GO:0043931
Synonyms: ossification involved in skeletal development
Parent terms: is a ossification; part of bone maturation
Child terms with annotated genes: bone mineralization involved in bone maturation (3)
